# increased glutathione synthase activity

Organism: Schizosaccharomyces pombe
Source: PomBase single-locus phenotype annotations

A molecular function phenotype in which the observed rate of glutathione synthase activity is increased.

Genes whose perturbation gives this phenotype (1):
- gsa1 (glutathione synthetase large and small subunit Gsa1): gsa1+ (wild_type, Overexpression, Enzyme assay data) PMID:12787490

Identifier: FYPO:0003999
Synonyms: increased glutathione synthetase activity; increased GSH synthase activity; increased phosphoribosylformylglycinamidine cyclo-ligase activity
Parent terms: is a increased catalytic activity; is a abnormal glutathione synthase activity
